Mycobacterium Heat shock protein 65 (MycB groL2)
Therapeutic Target Database, discontinued target

Gene: MycB groL2
Synonyms: Protein Cpn60-2; Heat shock protein 65; GroEL protein 2; Cell wall protein A; Antigen A; 65 kDa antigen; 60 kDa chaperonin 2
Function: Prevents misfolding and promotes the refolding and proper assembly of unfolded polypeptides generated under stress conditions.

Drugs by highest clinical status
Discontinued in Phase 3: Verpasep caltespen
